# mitochondrion organization (GO:0007005)

Organism: Caenorhabditis elegans
Source: WormEnrichr library GO Biological Process 2018
Set type: genes annotated to a Gene Ontology biological process

Genes (45):
ant-1.1, arf-1, atad-3, ddp-1, dnj-10, dnj-18, drp-1, eat-3, egl-1, F49E10.4, fis-1, fis-2, frh-1, fzo-1, gbf-1, gldi-4, har-1, hsp-60, immp-1, immp-2, immt-1, immt-2, lonp-1, miro-1, mtp-18,
nuo-1, phb-1, phb-2, pink-1, polg-1, ppgn-1, ppt-1, spg-7, sqst-1, sqst-2, sqst-3, sqst-4, sqst-5, T23G4.2, tomm-40, tomm-7, trak-1, vdac-1, Y47C4A.1, ymel-1
